Organism: Mus musculus
Source: miEAA, miRBase Seed family mature

microRNAs (1):
mmu-miR-188-3p

microRNA set: UCCCACA
